Organism: Mus musculus
Source: Gene Ontology annotations
Aspect: biological process
Evidence codes: IBA biological aspect of ancestor; IDA direct assay; IEA electronic annotation; IMP mutant phenotype; ISO sequence orthology; ISS sequence or structural similarity

Genes annotated directly (9):
- Capn3 (calpain 3): involved in, ISS; IEA; ISO
- Ctnnb1 (catenin beta 1): involved in, ISS; IEA; ISO
- Fscb (fibrous sheath CABYR binding protein): involved in, IDA PMID:27398160; IEA; IBA
- Gnl3l (guanine nucleotide binding protein nucleolar 3 like): involved in, IEA; ISO
- Hmg20a (high mobility group 20A): acts upstream of or within, IMP (has input Hmg20b) PMID:22570500
- Hmg20b (high mobility group 20B): acts upstream of or within, IDA (negatively regulates protein sumoylation) PMID:22570500
- Park7 (Parkinson disease (autosomal recessive, early onset) 7): involved in, IEA; ISO
- Pias3 (protein inhibitor of activated STAT 3): involved in, ISS; IEA; ISO
- Rela (Rela proto-oncogene, NFKB subunit): involved in, IDA PMID:25152367

GO term: negative regulation of protein sumoylation
Any process that stops, prevents, or reduces the frequency, rate or extent of the addition of SUMO groups to a protein.
Identifier: GO:0033234
Synonyms: negative regulation of sumoylation
Parent terms: is a regulation of protein sumoylation; is a negative regulation of protein modification by small protein conjugation or removal
Regulates: negatively regulates protein sumoylation
